BCL6 CHIP CHIP 3CELLTYPES BCL6 MOTIF CI
Homo sapiens, SignatureDB (Staudt laboratory)

Genes (407):
- ACOT7
- ACOX1
- AFF1
- AFG3L2
- AGER
- AGPAT5
- AKT1S1
- ALG3
- AMBRA1
- AMMECR1
- ANKRD13A
- AP1G1
- AP3S1
- ARHGAP15
- ARHGAP9
- ARIH2
- ARPC5
- ARRDC3
- ASB3
- ATG12
- ATG3
- ATP1B1
- DMAC2
- ATP6V0B
- ATP6V1A
- B2M
- BANF1
- BCS1L
- BLZF1
- BPGM
- BRAF
- BRD1
- BRWD1
- BTBD7
- C11ORF48
- FAM216A
- C12orf57
- C12orf60
- LINC01465
- TEN1
- MIR22HG
- SWSAP1
- C1RL
- CMSS1
- SMIM14
- C5orf34
- TRAPPC13
- FMC1
- C9orf85
- CAPZA1
- DNAI7
- CBX3
- KYAT3
- WASHC3
- CCDC85B
- CCND2
- CCNI
- POLR1G
- CDC20
- CDC45
- CDK19
- CEP57L1
- CEP76
- CFH
- CHORDC1
- CISH
- CITED2
- CLNS1A
- CLYBL
- CNOT1
- COQ4
- COQ5
- COX8A
- CRIPT
- CSTF2T
- CTNND1
- CXCR4
- CYB5R4
- CYTIP
- DAXX
- DBF4B
- DCAF13
- DCTN5
- DDX59
- DHX29
- DIS3
- DNAJA3
- DNAJC7
- DOCK4
- DPAGT1
- DPH2
- DUSP7
- EBAG9
- ECE2
- EDEM3
- EED
- EGR3
- EID1
- EIF1AD
- ELMOD3
- ELP3
- EPM2AIP1
- ERCC8
- ERLEC1
- ESRRA
- FCMR
- ABHD17B
- FAM177A1
- PSME3IP1
- FBXO5
- FBXO8
- FCRL4
- FNDC3A
- FPGT
- FYN
- G2E3
- GABARAP
- GART
- GC
- GCLM
- GCNT1
- GLI1
- GNG7
- GNL3L
- GOLT1B
- GPN3
- GSK3A
- GTF2B
- GTF2I
- GTF3C6
- GTPBP2
- GTPBP8
- HARBI1
- HAX1
- HDAC9
- HEATR1
- HEBP2
- HELB
- HEXIM1
- SLC71A1
- H1-3
- H2AC12
- H2BC8
- H2BC12
- H2BC15
- H3C8
- H4C5
- H4C8
- H4C11
- H4C12
- H4C13
- H2AC18
- H2AC19
- H2AC21
- H2AC20
- H2BC21
- HMGB1
- HNRNPA2B1
- HNRNPD
- HSP90B1
- ID3
- IDH3B
- IL24
- ILF3
- ING1
- INTS7
- IPO11
- IRF2BP2
- IRF2BPL
- ITPK1
- ITPR2
- IWS1
- JOSD2
- JUN
- KAZALD1
- KBTBD2
- KDM1A
- KIAA0586
- KIAA0753
- TMEM131L
- UNC79
- CEP44
- KLF5
- KMO
- LDLR
- LGALS8
- LIAS
- LIN9
- LOC339290
- BORCS5
- LOH12CR2
- LONP2
- NRROS
- LRRIQ3
- LTA4H
- LUC7L2
- ETFRF1
- MACC1
- MAG
- MAPKAPK3
- MCM3
- MED18
- TLNRD1
- METTL3
- METTL4
- MITD1
- MLH1
- KMT2E
- MOGAT2
- MPHOSPH8
- MRM1
- MRPL14
- MRPL18
- MRPL30
- MRPL42
- MRPS31
- MUS81
- MYL11
- MYNN
- NAA15
- NAA35
- NAA50
- ICE2
- NCAPH
- SNHG29
- NDC80
- NDUFA11
- NDUFAF2
- NEIL2
- NEK9
- NIPSNAP3A
- NKIRAS1
- NKIRAS2
- NME7
- NUCKS1
- NUDT6
- NUP155
- NUP205
- NABP1
- OPN3
- ORC6
- OSM
- OTX1
- PALB2
- PAQR8
- PARG
- PARS2
- PAWR
- PCNP
- PDAP1
- PDE12
- PDIK1L
- PGM2L1
- PI4KB
- PIBF1
- PIGF
- PIK3CA
- PIK3R3
- KIZ
- POC5
- POLR2A
- PORCN
- PPIG
- PPIL1
- PPP1R10
- PPP1R11
- PPP1R13L
- PRF1
- PRH1
- PRKAR1A
- PRMT5
- PRRC2C
- PSMA2
- PSMB8
- HACD2
- PTRH2
- NECTIN4
- RAB1B
- RAB33B
- RBM25
- RBM47
- RETSAT
- RHEBL1
- RLIM
- RNF121
- RPAIN
- RPL14
- RPL15
- RPL36AL
- RPL9
- RPS6KA2
- METTL25B
- SAR1B
- SC5D
- SDF2
- SEC24A
- SENP1
- SERF1A
- SESN1
- SF3B2
- SFT2D3
- SIAH1
- MTREX
- SLC25A32
- SLC26A2
- SLC27A4
- SLC35A5
- SLC35D1
- SLC4A1AP
- GUSBP15
- SMG7
- SNRPD2
- SNRPD3
- SNX5
- SOAT2
- SOCS2
- SON
- AFG2A
- AFG2B
- SRBD1
- SREBF2
- SRSF7
- ST7L
- STK11IP
- STRN
- STRN3
- STX8
- SUCLG1
- SUPT6H
- SUPT7L
- TAB2
- TARS1
- TAS2R14
- TBC1D17
- TBPL1
- TCP1
- TELO2
- TFG
- THAP2
- TIMM9
- TMED10
- TMEM68
- TMF1
- TMX2
- TNF
- TNFSF13B
- TNNI3K
- TP53
- TRIM23
- TRUB2
- TTBK2
- TXLNG
- TXN
- TXNDC17
- UBA6
- UBB
- UBE2Z
- UBXN8
- UFD1
- UNC119B
- UNK
- USO1
- USP21
- USP25
- USPL1
- UXS1
- VEGFA
- VMAC
- VMP1
- VPS33B
- VPS4B
- VRK1
- WBP11
- WDFY2
- CFAP52
- WDR17
- WDR37
- WDR6
- WDR73
- WHAMM
- YBX1
- YIPF4
- ZBTB4
- ZBTB41
- ZCCHC3
- ZFC3H1
- ZFP36L1
- ZKSCAN5
- ZMYM1
- ZNF142
- ZNF226
- ZPR1
- ZNF271P
- ZNF281
- ZNF283
- ZNF292
- ZNF3
- ZNF445
- ZNF575
- ZNF585A
- ZNF592
- ZNF687
- ZNF79
- ZNF800
- ZNHIT2
- ZNHIT3
- ZSCAN30
